Gene list: DG(14:1n5/0:0/22:4n6)
Species: Homo sapiens
Database: Harmonizome dataset HMDB Metabolites of Enzymes
Link: http://www.hmdb.ca/metabolites/HMDB56148
Set type: metabolite
Association: protein-metabolite associations by manual literature curation
Measurement: association by literature curation

Genes (108):
- DGKD (diacylglycerol kinase delta)
- RASGRP1 (RAS guanyl releasing protein 1)
- PCYT1A (phosphate cytidylyltransferase 1A, choline)
- TRPC3 (transient receptor potential cation channel subfamily C member 3)
- LIPE (lipase E, hormone sensitive type)
- AWAT2 (acyl-CoA wax alcohol acyltransferase 2)
- PLPP2 (phospholipid phosphatase 2)
- LIPG (lipase G, endothelial type)
- MYO9B (myosin IXB)
- CDC42BPA (CDC42 binding protein kinase alpha)
- AKAP13 (A-kinase anchoring protein 13)
- PNLIPRP2 (pancreatic lipase related protein 2 (gene/pseudogene))
- PLCZ1 (phospholipase C zeta 1)
- PRKCG (protein kinase C gamma)
- PITPNM1 (phosphatidylinositol transfer protein membrane associated 1)
- RAF1 (Raf-1 proto-oncogene, serine/threonine kinase)
- DEF8 (differentially expressed in FDCP 8 homolog)
- PRKD1 (protein kinase D1)
- SLC27A1 (solute carrier family 27 member 1)
- PRKCQ (protein kinase C theta)
- MOGAT2 (monoacylglycerol O-acyltransferase 2)
- DAGLB (diacylglycerol lipase beta)
- PLCH1 (phospholipase C eta 1)
- UNC13B (unc-13 homolog B)
- PLCB4 (phospholipase C beta 4)
- PRKCB (protein kinase C beta)
- VAV3 (vav guanine nucleotide exchange factor 3)
- PLCE1 (phospholipase C epsilon 1)
- PRKCD (protein kinase C delta)
- PLPP1 (phospholipid phosphatase 1)
- PLCD4 (phospholipase C delta 4)
- ARAF (A-Raf proto-oncogene, serine/threonine kinase)
- DGKQ (diacylglycerol kinase theta)
- PNPLA2 (patatin like domain 2, triacylglycerol lipase)
- PLCG2 (phospholipase C gamma 2)
- LPL (lipoprotein lipase)
- LIPF (lipase F, gastric type)
- PRKCA (protein kinase C alpha)
- PGS1 (phosphatidylglycerophosphate synthase 1)
- DGAT2 (diacylglycerol O-acyltransferase 2)
- AGK (acylglycerol kinase)
- LIPC (lipase C, hepatic type)
- PLPP3 (phospholipid phosphatase 3)
- BRAF (B-Raf proto-oncogene, serine/threonine kinase)
- PRKCH (protein kinase C eta)
- PLCD1 (phospholipase C delta 1)
- CHPT1 (choline phosphotransferase 1)
- CDIPT (CDP-diacylglycerol--inositol 3-phosphatidyltransferase)
- ROCK2 (Rho associated coiled-coil containing protein kinase 2)
- PRKD2 (protein kinase D2)
- PRKCZ (protein kinase C zeta)
- AWAT1 (acyl-CoA wax alcohol acyltransferase 1)
- TNS2 (tensin 2)
- CDC42BPB (CDC42 binding protein kinase beta)
- PLCG1 (phospholipase C gamma 1)
- SGMS1 (sphingomyelin synthase 1)
- RASSF1 (Ras association domain family member 1)
- TRPC6 (transient receptor potential cation channel subfamily C member 6)
- DGKG (diacylglycerol kinase gamma)
- ARHGEF28 (Rho guanine nucleotide exchange factor 28)
- DGKA (diacylglycerol kinase alpha)
- ROCK1 (Rho associated coiled-coil containing protein kinase 1)
- GAL3ST1 (galactose-3-O-sulfotransferase 1)
- SGMS2 (sphingomyelin synthase 2)
- PLCB3 (phospholipase C beta 3)
- PNLIPRP3 (pancreatic lipase related protein 3)
- MOGAT1 (monoacylglycerol O-acyltransferase 1)
- PNLIPRP1 (pancreatic lipase related protein 1)
- STAC3 (SH3 and cysteine rich domain 3)
- CDC42BPG (CDC42 binding protein kinase gamma)
- PLCD3 (phospholipase C delta 3)
- CEL (carboxyl ester lipase)
- UNC13C (unc-13 homolog C)
- DGAT1 (diacylglycerol O-acyltransferase 1)
- DGKB (diacylglycerol kinase beta)
- RASGRP4 (RAS guanyl releasing protein 4)
- CIT (citron rho-interacting serine/threonine kinase)
- ARHGAP29 (Rho GTPase activating protein 29)
- DGKE (diacylglycerol kinase epsilon)
- RASGRP2 (RAS guanyl releasing protein 2)
- ARHGEF2 (Rho/Rac guanine nucleotide exchange factor 2)
- PRKCE (protein kinase C epsilon)
- PLCH2 (phospholipase C eta 2)
- UNC13A (unc-13 homolog A)
- PNPLA4 (patatin like domain 4, phospholipase and triacylglycerol lipase)
- PLCB1 (phospholipase C beta 1)
- PLCB2 (phospholipase C beta 2)
- PRKD3 (protein kinase D3)
- ARHGAP45 (Rho GTPase activating protein 45)
- CDS1 (CDP-diacylglycerol synthase 1)
- TRPC7 (transient receptor potential cation channel subfamily C member 7)
- DGKH (diacylglycerol kinase eta)
- GMIP (GEM interacting protein)
- DAGLA (diacylglycerol lipase alpha)
- DGKI (diacylglycerol kinase iota)
- KSR2 (kinase suppressor of ras 2)
- RAPGEF2 (Rap guanine nucleotide exchange factor 2)
- DGAT2L6 (diacylglycerol O-acyltransferase 2 like 6)
- PNLIP (pancreatic lipase)
- PNPLA3 (patatin like domain 3, 1-acylglycerol-3-phosphate O-acyltransferase)
- MOGAT3 (monoacylglycerol O-acyltransferase 3)
- DGKK (diacylglycerol kinase kappa)
- CDS2 (CDP-diacylglycerol synthase 2)
- PLEKHM3 (pleckstrin homology domain containing M3)
- VAV2 (vav guanine nucleotide exchange factor 2)
- PRKCI (protein kinase C iota)
- KSR1 (kinase suppressor of ras 1)
- PLEKHM1 (pleckstrin homology and RUN domain containing M1)
